Organism: Mus musculus
Source: miEAA, miRTarBase mature

microRNAs (3):
- mmu-miR-24-3p
- mmu-miR-26a-5p
- mmu-miR-451a

microRNA set: D14Abb1e
